mitotic spindle elongation
Drosophila melanogaster, Gene Ontology annotations

The cell cycle process in which the distance is lengthened between poles of the mitotic spindle. Mitotic spindle elongation begins during mitotic prophase and ends during mitotic anaphase B.

Identifier: GO:0000022
Synonyms: spindle elongation during mitosis
Parent terms: is a spindle elongation; is a mitotic cell cycle process; part of mitotic sister chromatid segregation; part of mitotic spindle organization
Child terms with annotated genes: mitotic spindle midzone assembly (10)
Aspect: biological process
Evidence codes: IDA direct assay; IEA electronic annotation; IMP mutant phenotype

Genes annotated directly (7):
- chb (chromosome bows): involved in, IMP PMID:12034769; IMP PMID:16303556
- Eb1 (Eb1): involved in, IDA PMID:12213835; IMP PMID:16303556
- Mgtor (Megator): involved in, IMP PMID:19273613
- msps (mini spindles): involved in, IMP PMID:16303556
- ncd (non-claret disjunctional): involved in, IMP PMID:16303556
- Rok (Rho kinase): involved in, IMP PMID:16488869
- spas (spastin): involved in, IEA

Further genes annotated to more specific terms (10):
aurB borr DCTN1-p150 Det feo Incenp pav RacGAP84C sofe tum
